ribonucleoprotein complex
Nakaseomyces glabratus CBS 138, Gene Ontology annotations

A macromolecular complex that contains both RNA and protein molecules.

Identifier: GO:1990904
Synonyms: protein-RNA complex; RNA-protein complex; RNP
Parent terms: is a protein-containing complex
Child terms with annotated genes: spliceosomal complex (23); sno(s)RNA-containing ribonucleoprotein complex (2); small nuclear ribonucleoprotein complex (10); ribonuclease P complex (3); preribosome (5); Mei2 nuclear dot complex (7); ribosomal subunit (28); signal recognition particle (4); cytosolic translation preinitiation complex (5)
Aspect: cellular component
Evidence codes: IEA electronic annotation

Genes annotated directly: part of, IEA (4):
CAGL0E03938g CAGL0H07975g CAGL0I03234g CAGL0J09614g

Further genes annotated to more specific terms (82):
CAGL0A02772g CAGL0A03278g CAGL0B01815g CAGL0C02497g CAGL0D02150g CAGL0D05874g CAGL0D06182g CAGL0E01023g CAGL0E05742g CAGL0F01045g CAGL0F06853g CAGL0F07073g CAGL0F07139g CAGL0F08701g CAGL0G01078g CAGL0G03465g CAGL0G05115g CAGL0G06776g CAGL0G07931g CAGL0G09933g CAGL0H00462g CAGL0H04675g CAGL0H05511g CAGL0H08976g CAGL0I01826g
CAGL0I02266g CAGL0I02376g CAGL0I02706g CAGL0I03036g CAGL0I06721g CAGL0J02200g CAGL0J03630g CAGL0J05764g CAGL0J06578g CAGL0J07810g CAGL0J08844g CAGL0J09592g CAGL0J11198g CAGL0J11220g CAGL0K01573g CAGL0K02717g CAGL0K03135g CAGL0K05049g CAGL0K07986g CAGL0K09768g CAGL0K11374g CAGL0L02277g CAGL0L04114g CAGL0L04350g CAGL0L04840g
CAGL0L05896g CAGL0L07150g CAGL0L07260g CAGL0L07458g CAGL0L08404g CAGL0L09020g CAGL0L09449g CAGL0L11792g CAGL0M00874g CAGL0M01804g CAGL0M02849g CAGL0M03553g CAGL0M04631g CAGL0M06501g CAGL0M08118g CAGL0M08338g CAGL0M11110g CAGL0M11616g CAGL0M11814g CAGL0M11836g CAGL0M13893g HSP60 LSU PRT1 RML2
RPL16A RPR1 SMD2 SSA3 SSU TIF34 VAR1
